# MP_COILED_SPERM_FLAGELLUM

Organism: Mus musculus
Source: MSigDB 2026.2.Mm, Mammalian Phenotype Ontology

abnormal twisting of the sperm flagellum into coils or spirals

Members (66):
Odf1, Dynlt2b, AU040320, Lrp8, Akap3, Ttc21a, Lrrc46, Gopc, Ing2, Cdc14a, Prss55, Csnk2a2, Foxn1, Cfap57, Arl2bp, Pfn4, Fbxo24, Ahr, Tnp1, Pms2, Egr4, Zdhhc19, Cfap61, Pla2g3, Xpo4,
Cabcoco1, Zpbp, Krt19, Qrich2, Hipk4, Cfap69, Hadh, Cfap44, Dnah2, Dnah8, Cfap58, Spaca1, Tex50, Cfap206, Ccdc38, Dnah10, Ccdc181, Baz1a, Cep72, Cfap53, Cfap70, Cep70, Dnhd1, Armc2, Cep78,
Cfap119, Akap4, Cfap65, Arsa, Best1, Drc1, Cfap43, Prss21, Rxrb, Ttll5, Lrrc56, Lcn8, Ccdc146, Spag4, Styxl1, Dpy19l2

Exact source: MP:0009238
